# ELF5 23300383 ChIP-Seq T47D Human

Organism: Homo sapiens
Source: Enrichr library ChEA 2022
Set type: target genes near binding peaks of a transcription factor in ChIP experiments
Resource: https://maayanlab.cloud/chea3/

Genes (860):
STYXL1, TLE1, ZMYM4, SCRN1, HPS5, TP53I11, GNB3, BAZ2A, PPP2R1A, LPIN2, DHX37, PSKH2, SLC2A9, AFF4, DDX23, UNC45B, OR4Q3, FKBP14, AP3M1, SRXN1, NCR2, FGFR1, HUNK, ELF2, NR4A2,
EGFLAM, FGD6, CHMP4B, ZNF341, OPCML, IER2, RGS9, ZNRF2, VASN, CYP11B2, MORF4L2, PPP1R9B, LHPP, FMO4, SHB, STAM2, FZD8, RPS19, SVIP, GABPB1, TXNRD1, HPS6, UTP18, NUDT18, DPY19L4,
TMEM123, KAZALD1, PRICKLE2, RBM34, FRAT2, FRMPD2, EIF1AD, TFRC, SFPQ, TGM2, EIF3H, ZNF618, ACOX1, PIM3, FOXP4, ANO6, ZNF579, LMAN2, ZMYND8, EFR3A, TOB1, GPR179, GTSE1, TRUB1, EOMES,
EMB, ZHX2, LPXN, TMEM200A, IKBKB, MID1, ZNF569, VPS25, TRAPPC9, ACOT2, ZBTB40, KCNJ9, ANKK1, CABP1, RC3H1, ERH, SLC45A4, TLE3, RFX2, OXR1, MTA2, COQ3, NOL10, FASTKD5, XG,
CLINT1, ZNF664, TBC1D9, CHST4, MYCBP, OSR1, STXBP2, MON1B, LEAP2, CTTNBP2NL, SLC12A2, BEGAIN, TSSC4, TUBA1A, PIGC, RBM22, OR2F1, USP3, USP35, ERC2, RAI14, ZNF750, TPTE, CHCHD2, GNB4,
MEF2C, HAS2, ZNF713, STX3, DYNLRB2, GGA1, RPL29, ELK3, NHERF1, SNX16, MRFAP1, DHX35, MAPK13, CCNL1, FCHSD1, CALD1, FNTA, SIPA1L3, LNX1, SF3A3, C1GALT1, CLDN17, PYGB, MRPS23, CDC42SE2,
MGST1, BAZ1A, LSM3, TRIM7, HDDC2, PEX26, PCM1, RASAL1, GUCY1A2, ALPL, MED23, SCN11A, OTUB1, TIMM8B, MAL2, GPRIN2, SMARCAL1, BRSK2, COX7C, PRPF6, WWC1, PMP2, CHN2, SCAND1, ASB7,
COPB2, MUSK, RUVBL2, ATF7, PIGT, KLC2, RPS3, ZKSCAN5, ZCCHC10, SPRED2, AMN1, DPAGT1, DPP9, ZNF488, RIMBP2, RNF146, MED13L, ATP9A, FBXO38, WDR55, NSUN3, RNF11, SLC9A8, ABTB2, ZKSCAN1,
PCDHB2, ULK4, PRKCH, WDR43, TRIM8, CFL1, EIF2B5, SSBP2, ADAM10, USP44, CHSY1, GTF2F2, IPO8, ZNF469, WASF3, RALY, ZNF595, ARID5B, INTS4, PCBP2, HNRNPF, MAPK1IP1L, TSEN54, IL18, CEP250,
OR4F6, SUPT4H1, KLF10, EPN3, CAPNS1, CCDC63, VDAC1, TAF7, SNRPA1, ZNF846, ANXA3, BCL3, RRM2B, JRK, MAML3, PHACTR1, SLITRK5, FKBP1A, GPR84, ONECUT1, NLGN1, GABPA, SYPL1, EHF, ANXA11,
OR2J1, ASIP, NDFIP2, EVX1, TMF1, TRIM48, SLC30A6, CAB39, SYNJ1, NAALADL2, FBXO5, PIGB, DUSP5, ERLIN2, MTMR9, PSMA6, G3BP1, COMMD9, FIBP, DBNDD2, MEF2D, RASGEF1A, PTGES, ST6GALNAC4, RBM4B,
GSTO2, TNIP1, FUNDC1, SCFD1, ANKRD13A, PDE12, SNTB1, XRCC5, S1PR3, VPS13B, ST6GALNAC1, MEIS2, ADPRHL1, COPS2, ALG3, YWHAB, POU6F2, TC2N, PMF1, KCNV1, ECT2, ZNF254, GCOM1, SDCBP, SUDS3,
DENND1A, C2CD3, ZNF668, MCAT, RSPH1, WDR74, SENP8, PAX7, RAB26, EEF1A1, GPC6, TPD52L2, KHDRBS2, ME3, ACBD5, KIF16B, CPSF6, GHR, FRG1, ST3GAL4, RHOC, PIP, NCBP2, IRAK4, NEK10,
EDN1, BMS1, CSF1, MKLN1, RCC2, DLX3, ARHGAP19, DPYSL3, ING1, NDRG1, MPDZ, SLC43A3, TRHR, TRAPPC6B, C3AR1, CTSD, YEATS2, SLCO1C1, ZNF148, KIF13B, SEC61G, CD55, LPCAT1, F11R, SPPL2A,
RPS20, UBL7, MXD3, AQR, REXO4, TRUB2, FAM180A, ARPC5L, RAP2A, IL9, ZNF716, HIGD2A, LRTM2, ZNF529, FNIP2, ACOT4, PCYT1A, FOXC1, FBXO32, RNF139, ZMAT3, PRKAG2, NPM3, HFM1, OR8B8,
DDIT3, ZNF383, TEAD4, DENND1B, PBOV1, CISD1, COX5B, GPSM1, NPY1R, FAM135B, JUNB, MCM3AP, PYROXD1, MRPL53, NOC3L, KRT8, MEGF8, ELOVL6, CNOT6L, XKR7, LTC4S, AGGF1, NOD1, CHCHD5, INO80C,
PSEN2, MLPH, MAK, PRR5, APOD, STX19, ENDOD1, DDOST, CLEC3A, RAPGEF3, FKBP3, RPL35, RB1CC1, CEP152, MYC, FTMT, EGFR, SERP1, GRM4, DYNLRB1, JUN, ATP6V1D, CENPH, PURB, STX5,
FAIM2, RHOH, ZNF675, ALPK1, EXPH5, RIPK1, S100A9, DAB2, GSTCD, NLN, CHFR, RHBDD2, MORC3, SIL1, CRKL, AP3B1, TBL1XR1, OR4A5, ZBED5, ITPKB, VTCN1, MED7, CHRM1, ZMAT2, SP1,
MED30, SNX19, LIFR, SOCS4, SIGLEC16, TRIP4, GSDMC, LRFN5, CIMAP1A, SEMA6A, ST8SIA6, SYT12, LIMA1, ZNF703, SNPH, PPARD, NUDT5, CRTC3, FANCF, ZNF250, ALDOA, SERTAD4, TIMM10, HNMT, SF3B5,
HSPE1, SCYL3, LSG1, DNPEP, TMEM135, HMBOX1, SPATA12, SLC25A14, PHF8, VASP, SECISBP2, SDHD, ANK3, KNTC1, PIBF1, MTDH, MLLT3, UNC5CL, LFNG, PTCD2, RDH10, HSPA8, NOB1, FADD, NDUFAF1,
EAPP, UBE2E2, COL2A1, PHF1, ST3GAL1, TMEM126B, ARF6, SET, CREB3L1, EIF2AK1, HSPA4, OR4D9, RUNX2, CCNJ, DNM1L, SPTLC2, GFPT2, SLC1A1, RPL32, RAB2A, JOSD2, LAMP1, NCAM2, FOXD2, MED4,
CEP120, TMEM174, EIF1B, PSMA4, LMX1B, DDX21, FBN1, HMHB1, EIF4EBP1, ZBTB45, DMTF1, YTHDF3, UAP1, ATP6V0D1, PLXND1, AIFM1, SAP18, GSDMA, ISG20L2, SPRYD3, VIPR1, GRPEL2, IKZF4, VPS37B, ANKRD49,
YAP1, STMN2, TM9SF2, GPR108, ANKZF1, LAS1L, NFKB2, RAG2, ZNF74, FIS1, CCDC6, RNPEP, RUNX1, GRB2, PGBD4, RPS7, ZNF335, CAPN13, PLAGL1, NCOA4, ENSA, DNAJC14, PRKCB, SYF2, TRIM11,
MRPL1, CRTC2, ERGIC2, ZNF608, DCUN1D4, HINT1, IGF1R, LUC7L, KLHL20, MX1, POLD4, LYZL6, ECSIT, CD36, IVD, RPL37, STMN3, ARL15, UST, WDR24, NDUFA2, IFT140, NDUFV1, SEMA3E, CTNND1,
ODF2, ZBTB38, PFKFB3, GTPBP4, ANKRD35, SMYD2, SYS1, SELL, CPT1A, DHX33, FYRD1, BTAF1, METTL2B, PEX12, KRT36, OR8U1, WTIP, CEBPZ, ADIPOR2, DEF6, EIF6, NFKB1, DMXL2, STK24, PRSS27,
SCOC, CBR4, DHRS1, RLF, RERG, ASPH, SBNO2, SAGE1, PNN, ZDHHC5, ELOVL5, CMTM7, GRIK4, USP43, STXBP6, RPS24, SMS, ATP6V1H, NAT1, AADAT, TBPL1, MOCS3, CYP4X1, MON2, CPEB3,
TDP1, RNF217, SCNM1, YIPF2, REEP3, MIPEP, SPINK4, GDF10, LAMA5, SULF1, SLC7A11, CRABP2, TNS3, ITGAV, PTPN3, GMFB, DHX15, XAGE3, MCL1, ZDHHC14, GFM2, RAD50, PGM5, SACK1C, CUEDC1,
EXOC2, VPS41, PTPRJ, ASB1, NPAS4, CYP2E1, CDK6, PBX3, UACA, IGSF9, UBE2L3, MXRA8, LITAF, PARG, RSPH3, IMPA1, TMBIM4, GPATCH4, ANKRD46, KRT17, MAF1, SOX10, CD5, WWP1, FMO5,
ACSL3, TPBG, SLC16A14, MKKS, RBBP5, DDX27, ZNF710, HCN1, OR4C46, FAM76B, NR2F1, PIAS2, ROCK1, CALCOCO1, MEF2A, DMAP1, PER2, ABHD2, SVOP, SMARCD2, LYN, UTP23, PSCA, TOMM40L, AVPR2,
HEATR1, MRPL44, MYEOV, NRARP, CCNT1, ZXDA, SLC33A1, RPH3A, RRS1, IRS2, KYNU, GPX8, SACK1H, STARD4, ARMCX4, MYO18A, RFTN1, ZSCAN20, DHX8, NOTCH1, FOXA1, NAIF1, ZC3H10, GREM2, IDH3A,
SYT15, ASF1A, BDH1, TTC9, KIF3B, MPHOSPH6, TRAPPC3, PTPN12, NME1, TECTA, KIF11, SVIL, BCAS4, SSH3, SNAPC1, SEMA4B, PREP, TNRC18, RSU1, CISH, NFE2L2, SMARCA2, PFDN5, GLI4, OR9K2,
RASSF3, VGLL4, PLEKHA6, TRIM55, ZRANB2, APP, TTF1, NFIA, PSMC3, SLC17A4, SEC24C, MRPL24, MRPL52, DEPDC4, UTP3, TNFSF10, ZNF490, STARD10, FKBP4, GEN1, FBXW8, RARA, HDDC3, NCOA3, PSMF1,
PPP1CC, MTIF2, ADAM18, ANKRD42, NTN4, CCDC90B, FCGR2A, TMBIM1, SACM1L, SPTBN2, MPPED2, THSD4, BTG4, YARS2, PPP2R3C, THRB, PLAC8, SYNJ2, BRD9, ZNF496, FZD1, SLC2A1, MKRN3, SMG7, GRB7,
THAP1, ARHGEF3, LMNB2, MFAP3L, RPS6KC1, TCP11, ZNF623, IRF1, ABCA4, HIC1, RTKN2, PERP, ZNF823, PTGFRN, TTC14, DET1, SLC29A2, CYB5R2, FBXO34, WNT5A, BIRC2, ZC3H12C, SF3B2, GCC2, CAMK1D,
GPBP1, DERA, BMP7, ZNF680, HSH2D, ADORA2A, SNRPB2, TAF2, AHRR, SLC9A3

Study: PMID:23300383
